Factor: Batf (basic leucine zipper transcription factor, ATF-like)
Species: Mus musculus
Database: ChIP-Atlas target genes
Method: ChIP-seq peaks within 5 kb of the transcription start site, averaged over public experiments; at most 1,000 genes are listed

Genes ranked by mean peak score (1000):
Tcstv3, Dthd1, Cldn34d, Slc25a45, Frmd8, Zfp91, Lpxn, Pptc7, Phf11b, Gpr142, Themis2, Asxl1, Usp6nl, Pou2f2, Ppp1r15b, Brox, Aida, Il10, Il12rb1, Lgals8, Hormad2, Moxd2, Ctla4, Mthfr, Clcn6,
Syne3, Utp4, Derpc, Chtf8, Sdcbp2, Zmynd11, Phf11a, Cnih4, Gimap5, Trhr2, Eif4e3, Usp25, Ppfibp2, Aebp2, Cetn4, Bbs12, Il16, Fam167b, Smim17, Sco1, Adprm, Qser1, Ankrd55, Nmur1, Trp73,
Irag2, Npas2, Wrap73, Mpp2, Or12j3, Rnf19b, Ccr9, Klrc1, Lrrc8c, Cse1l, Foxp1, Myo1f, Il21, Pik3cg, Cass4, Kif3b, Zfp830, Cct6b, Cd2, Knl1, Zbtb32, Cd48, Numb, Trpm6, Tnip3,
Dus2, Ddx28, Asmt, Kpna1, Bnip2, Zfp180, Mef2c, Ubl7, 4930562C15Rik, Trim41, Clec2i, BC035044, Arf1, Atp6v0a1, Asph, Foxo1, Gpr132, Rbm27, Ndst1, Suco, Gpr65, Tmem109, Mtbp, Mrpl13, Gpr15,
Dpy19l4, Tanc2, Sigirr, Tmcc3, Grk2, Pithd1, Dusp2, Astl, Il2ra, Lrch3, Rabggta, Il31ra, Cmtm7, Slfn10, Washc1, Nup210, Ptk2, Mycbp2, Trim12a, Matcap1, Lrig1, Dnase1l3, Chd7, Zswim1, Ttc39b,
Ggps1, Arid4b, Mrm3, Glod4, Clasp1, Inip, Desi2, Cd83, Trafd1, Rap1gap2, A630001G21Rik, Rabgap1l, Cdca4, Amz2, Hmces, Ppia, Entpd5, Bbof1, Slc17a8, Tmtc2, Ldlrad4, Zfp280b, Plcl1, Yeats4, Glipr1,
Sptlc1, Notch1, Dnal1, Nfil3, Dph6, Pdap1, Bud31, Zbp1, Ints13, Fgfr1op2, Tnfrsf9, Sec24a, Sar1b, Itgb1, Spata17, Gpatch2, Iars1, Osgin2, Ptp4a2, Hmox2, Ubald2, Ptbp3, Tspan14, Mbd6, Ddit3,
Cfap126, Ptpre, Aff4, Siah3, Tmem125, Ccr8, Ccser2, Sf3a1, Sec11c, Ccdc157, Jak2, Cavin3, Cbfa2t3, Leng8, Pla2g5, Tnfrsf1b, Herpud1, Ndfip1, Cep120, Inpp5f, Ptch1, Kif21b, H4c14, Thap12, Hivep1,
Raf1, Prrc2b, Fut7, Trib2, Rasa3, Gucy2e, Tnfrsf8, Rassf5, Prmt5, Speer1h, Izumo1r, Vps26a, Tmem209, Ssmem1, Ugt1a10, Il18rap, Tmco6, Ripor2, Gmfg, Anxa2, Ifne, Mapk8, Slfn3, Ndufa2, Ik,
Dph1, Coq8a, Srp19, Myct1, Srsf10, Traf2, Metap1, Rab14, Osbpl9, Hk2, Stat3, Arid3b, Bhlhe40, Coro7, Mettl26, Tes, Rab43, Xndc1, Rnf121, Tyw2, P4ha3, Rhebl1, Man2a1, Slc1a2, Kif2a,
Tia1, Slamf7, Snx9, Sbf2, Tbc1d1, Bpifc, Dyrk1a, Adh4, Lamc1, Sacm1l, Nr3c1, Kbtbd7, Dclk1, Plekhb2, Clic1, S100a3, S100a2, Hps6, Armh3, Msh6, Elf1, Zfp945, Atp11b, Fmc1, Nfkbil1,
Atp6v1g2, Tapbp, Il21r, Polg, Cipc, D16Ertd472e, Mtrf1, Cuedc1, Gadd45g, Smim3, Naa16, Tnfsf13b, Ilf2, Pgm2l1, Gm4832, Ndufs7, Pik3r3, Smim14, Slamf6, Zfp280d, Myo7a, S1pr2, Ccr7, Akap7, Trim7,
Shmt2, Serinc5, Echdc3, Sft2d2, Emp3, Speer1e, Tmem184b, Gpr146, Odad1, Usp2, Oasl1, Furin, Anxa11, Atxn7l1, B4galnt4, Sh2b3, Tmem229b, Tceal9, Rbm25, Zbtb22, Vps54, Arhgap45, Psmb3, Pcgf2, Pik3cd,
Tram1, Scml4, Rps29, Dnajb6, Tpst2, Gtf3c2, Hes7, Samtor, Lta4h, Ankrd46, Mynn, Actrt3, Ifi27l2a, Hpcal1, Hnrnpc, Kctd12, Niban1, Prss46, Sipa1l1, Speer1a, Mbnl1, Vgll4, Nemf, H1f8, Coq10b,
Fosl2, Snx13, Rab11a, Ptpn4, Gtf3c6, Isoc2b, Pomp, Prss56, Dusp7, Cndp2, Npas4, Spop, Sun1, Tdg, Bcl2a1d, Or13a19, Chmp4b, Atox1, Trim69, Nme1, Zfp692, Prkce, Fbxo31, Cbx5, Afap1l2,
Emp1, Agbl5, Trak1, Hnrnpa1, Speer1m, Mob1b, Stim1, Ctnna3, Gas2, Rbpj, Cnksr3, Il12rb2, S100a10, Cfap418, Exd1, Chp1, Zpbp2, Ikzf3, Sesn3, Aurkb, Zfp219, Imp4, Vma22, Iffo2, Tubb6,
Atad5, Shld1, Lrrc23, Cdc20b, St3gal1, Srf, Kxd1, Tcea1, Map3k14, Eya2, Mzf1, Rrm2, Reep3, Plxdc1, Rs1, Fancf, Ankib1, Lime1, Ppp2ca, Gm29733, Rnase4, Ang, Sytl3, H4f16, H2aj,
Krit1, Art2b, Ric1, Cib3, Tiam1, Mok, Slc1a4, Nup93, Egr1, Ugt1a6a, Klhl15, Or6c213, Hif3a, Gm38396, Ptprc, Tlcd2, Dot1l, Fcgrt, Ppp6r3, Or10aa1, Ddx19b, Zfp839, Prr5l, Chac1, Arhgap15,
Slc2a8, Sspn, Cxcr3, Erich1, Ksr1, Plekha2, Fam110a, Ly6a, Stk40, Aars1, Ptgir, Cttn, Ppp3ca, Bod1l, Hsf4, Trerf1, Elk4, Rrp12, Pmaip1, Tradd, Fbxl8, Btn1a1, Hook2, Blcap, Atosa,
Srp72, Gimap8, Ttc16, Ptrh1, Otulin, Serpine2, Hilpda, Trio, Dock2, Usp44, Tmx3, Abcb8, Srrm1, Mt3, Zfp97, Stimate, St8sia4, Borcs6, Wbp4, Mtif3, Plec, Spred2, Ankrd54, Cyth1, Ankrd12,
Mycn, Il2rb, Cpd, Sytl1, Fndc7, Kank3, Irf4, Fhip1b, Tff1, Arhgap11a, Tdp2, Acot13, Hsd17b6, Trappc4, Rps25, Mybl1, Gstt4, Snx30, Gypc, Ctsc, Dhx58, Ucp2, Pou2af1, Mapk14, Cxcr2,
Atmin, Slc26a8, Hif1a, Sipa1l2, Zfp944, Zfp758, Wdfy4, Iqgap2, Ifi203, Bcat1, Abhd6, Dhrs9, Hrob, Xpo1, Phkb, Itfg1, Tnrc6b, Tmod1, Fut4, Mdfic, Cd53, Mat2b, Phlda1, Srgn, Rin1,
Pycr1, Myadml2, Aim2, Stra8, Gmfb, Tmed8, Ubald1, Nppc, Gatm, Cyren, Strip1, Smarcc2, Aqp11, Jazf1, Asb2, Stx11, Dnajc15, Ccdc43, Klra4, Klra18, Rab35, Mdm4, Metrnl, Rcc2, Tmem144,
Calhm1, Atp6v0a2, Xbp1, Usp28, Naa20, Smarca5, Lzts1, Il7r, Mrps22, Ticam2, Aloxe3, Pkm, Lsp1, Runx1, Sema4f, Rab11fip1, Mtmr3, Nt5dc3, Klhl5, Tmem107, Meikin, Sars1, Napa, Nars1, Sult6b2,
Chst12, M1ap, Capza2, Nf1, Zfp318, Vps25, Fdxr, Tlcd1, Nek8, Polr3e, Cyria, Nme7, Blzf1, Mmp10, Ccl6, Sin3b, Fermt3, Riok2, Gpr68, Cytip, Zfp667, Cdyl2, Arf2, Peds1, Scpep1,
Slc25a11, Rnf167, Pde7a, Zfp184, Atg101, Synj2, Krt6b, H4c8, Brms1, Dph5, Neil2, Pofut1, Plagl2, H3c8, Cox20, Ube2e1, Klhl3, Ifnab, Ccdc107, Nlrp1b, Angptl4, Isg20, Gimap4, H2ac10, Pdia3,
Catsper2, H2-DMa, Brd2, Lif, 1500009L16Rik, Derl3, Rpl13, Pmepa1, B4gat1, Dipk1a, Popdc2, Cela1, Dus4l, Cog5, Ifna2, Spata6, Gpr18, C9orf72, Wdr77, Atp5pb, Tlk1, Twf2, Ppm1m, Pfn1, Yars1,
S100pbp, Trib1, Unk, Oasl2, H2-DMb2, Ulbp1, Snai3, Zfp119a, Susd6, Nckap1, Scn10a, Ppt1, Evl, Fbxo4, Cnn1, Ier5l, Celf2, Rcan1, Ptpn1, Acp6, Crem, Eapp, Lrrc3c, Poldip3, Rsrc2,
Kntc1, Armc5, Zfp696, Ubc, Ube2v1, Acly, Nvl, Wwox, Slc25a40, Dbf4, Setd3, Ccnk, Osbpl8, Atxn2, Rnft1, Zfp85, Tnfrsf26, Adora2a, Rab27a, Ap1g1, Trappc10, Plscr1, Nt5e, Vmn1r39, Rack1,
Ndufaf1, Fkbp5, H3f3c, Mthfs, Tnfrsf4, Trmt10c, Tnfrsf13b, Ypel2, Dchs2, Prdx6, Pmvk, Lat2, Phip, Bltp3b, Klre1, Clint1, Rdm1, Siah2, Ddx19a, Tmpo, Gzmk, Erlin1, Ptger1, Tet3, Mpp4,
Gpr174, Nqo2, Cast, Lta, Atp6v1e1, Eef2k, Cnr2, Bloc1s6, Ly75, Serpinf1, Dusp19, Zfp609, Bcl2a1b, Zfand3, Lsm4, Itga6, Sntb2, Entpd4b, Entpd4, Ccr3, Tm9sf3, Nfkb1, Alms1, Ppp1r11, Lasp1,
Ctla2b, Pnrc2, Cyld, Tmigd1, Cobll1, Scarb1, Atg9b, Gpr33, Ktn1, Tars2, Ccr2, Gucy2g, Zfp169, Clec2g, Tec, H2-T24, Disp1, Resf1, Eif3a, Tespa1, Rfx5, Edaradd, Dnajb5, Ippk, Abtb2,
Tiparp, Gbp3, Pde6d, Cops7b, Casp6, Kifc5b, Ninj2, Jmjd1c, Cmas, Cd28, Fth1, Or2y1f, Smad3, Epcip, Tox2, Ino80c, Lrrc59, Ctla2a, Olfm2, Spty2d1, Ptpn22, Tgfb1, Zfp821, Ist1, Mars1,
Dhcr7, Susd3, Arfgap1, Spx, Ablim1, Map3k20, Bcl2l15, Il6st, Plekhg2, Tex14, Lef1, Tomm5, Arl5a, Mknk2, Tmem253, Snx3, Ccdc63, Afmid, Ca13, Slpi, Kmt2e, Osbp, Aspa, Gfpt1, Upp1,
Tnk2, Limd1, Dyrk2, Slc22a8, Midn, Gmeb1, Apol9b, Fnip1, Gsx1, Gemin6, Pcgf5, Atg5, Nr1d1, Tex9, Lipe, A4galt, Imp3, Gpr176, Bach1, Syn1, Cd1d1, Gm6712, Canx, Masp2, Taco1,
Slc38a1, Mcmbp, Baiap3, Plekha4, 4833439L19Rik, Phc3, Ubash3a, Tnfsf9, Zfp652, Plcg1, Ccr5, Atp7b, Alg11, Acot7, Nup214, Klf2, Anp32e, Mllt11, Cdc42se1, Opa3, Capzb, Gcnt1, Fgd3, Nabp1, Klhl9,
Ercc1, Ipo5, Slc3a2, Cstl1, Amigo1, Tox, H3c13, H3f3b, Uckl1, Lrif1, Tmem156, Il17ra, Ppp1r15a, Taf12, Nedd4, Atp6v0d2, Zfp62, Itgal, Psmd1, Agpat4, Klrc2, Arhgap30, Ell3, Arsb, Nars2,
Zfp957, Cd1d2, Il12a, Myo1g, Plxdc2, Rab3gap2, Ggt7, Il17a, Arhgef3, Tmem135, Otud7b, Sec23ip, Tbc1d30, Clasp2, Fgf7, Zbtb11, Acss2, Rgs3, Il1r2, Zfp959, Mapre2, Abt1, Zmynd8, Ndrg1, Cd274,
Sfi1, Ercc6l2, Pten, Rfc4, BC107364, Pnpla8, Mmachc, Ccdc163, Insl5, 1110004F10Rik, Csf1, Sesn1, Nsun6, Pafah1b2, Madd, Cd5l, Epha2, Tent5c, Gm12250, Itgae, Kdm4d, Cwc15, Mapk6, Aldh18a1, Plgrkt,
Htra4, Arl5b, Ifi47, Hscb, Chek2, Gbp5, Eif4e, Gpr55, Slc39a13, Fam234a, Kcnn4, Ccnb1, Babam2, Nub1, Tank, Rcbtb2, Stx5a, Tex54, Tnfaip3, Crppa, Snupn, Adam19, Map3k1, Plaur, Kbtbd11
